Gene set: NPAT
Species: Homo sapiens
Database: Harmonizome dataset Pathway Commons Protein-Protein Interactions
Description: nuclear protein, ataxia-telangiectasia locus.  (NCBI Entrez Gene Database, 4863)
Link: http://www.ncbi.nlm.nih.gov/gene/4863
Set type: interacting protein
Association: protein-protein associations from low-throughput or high-throughput protein-protein interaction data
Measurement: association by data aggregation

Genes (18):
E2F1 STIP1 WEE1 UBC CCNE1 SREBF2 TAF1 HINFP SUMO2 HNF4A CREBBP TRRAP GAPDH CCNA1 CDK2 NRF1 RAD21 POU2F1
